Cell type: Dendritic cells, Kidney
Species: Homo sapiens
Database: singleCellBase
Subtypes: CD1C DCs; CDC2; CDC1; Plasmacytoid DC
Papers: Single-Cell RNA Sequencing Identifies Candidate Renal Resident Macrophage Gene Expression Signatures across Species | The immune cell landscape in kidneys of patients with lupus nephritis | Spatiotemporal immune zonation of the Human kidney
Tissue: Kidney

Markers, PMID 30948627 (1):
- CLEC10A (C-type lectin domain containing 10A)

Markers, PMID 31209404 (2):
CD1C FLT3

Markers, PMID 31604275 (3):
CD1C, FCER1A, CLEC10A

Markers, PMID 31604275 (5):
BATF3, CLEC9A, IDO1, XCR1, THBD

Markers, PMID 31604275 (3):
CLEC4C, GZMB, IL3RA
